Organism: Homo sapiens
Source: DSigDB
Evidence: ChEMBL activity

Targets (1):
- KDM4A (lysine demethylase 4A): Potency 56234.1 nM

Compound: Enclomiphene
